Organism: Macaca mulatta
Source: Gene Ontology annotations
Aspect: biological process
Evidence codes: IBA biological aspect of ancestor; IEA electronic annotation; ISS sequence or structural similarity

Genes annotated directly (3):
- ANKRD28 (ankyrin repeat domain 28): involved in, IEA; IBA
- PPM1F (protein phosphatase, Mg2+/Mn2+ dependent 1F): involved in, ISS
- THY1 (Thy-1 cell surface antigen): involved in, IEA; IBA

Genes annotated directly: involved in, IEA (13):
MYOC, FERMT2, TSC1, NRP1, VEGFA, KDR, HRG, WNT4, TEK, PTPRJ, ABL1, COL16A1, ROCK1

GO term: positive regulation of focal adhesion assembly
Any process that activates or increases the frequency, rate or extent of focal adhesion assembly, the establishment and maturation of focal adhesions.
Identifier: GO:0051894
Synonyms: up regulation of focal adhesion formation; up-regulation of focal adhesion formation; upregulation of focal adhesion formation
Parent terms: is a positive regulation of cell-matrix adhesion; is a regulation of focal adhesion assembly; is a positive regulation of cell-substrate junction organization; is a positive regulation of cell junction assembly
Regulates: positively regulates focal adhesion assembly
